Gene set: PMC3102668-pone.0019774.s021.xls-LR8 Vs LR7-up Regulation-Pig Gene Symbol
Species: Homo sapiens
Database: Enrichr library Rummagene signatures
Study: PMC3102668
Set type: gene sets mined from supplementary tables of open-access papers
Resource: https://rummagene.com/

Labelled up (21):
- ADSS1 (adenylosuccinate synthase 1)
- AMPD1 (adenosine monophosphate deaminase 1)
- ARPC1B (actin related protein 2/3 complex subunit 1B)
- ATF4 (activating transcription factor 4)
- CA3 (carbonic anhydrase 3)
- CAMK2D (calcium/calmodulin dependent protein kinase II delta)
- CFL2 (cofilin 2)
- CKM (creatine kinase, M-type)
- CKMT2 (creatine kinase, mitochondrial 2)
- EGF (epidermal growth factor)
- GPI (glucose-6-phosphate isomerase)
- GPX1 (glutathione peroxidase 1)
- MEF2C (myocyte enhancer factor 2C)
- MYL11 (myosin light chain 11)
- PFKM (phosphofructokinase, muscle)
- PGK1 (phosphoglycerate kinase 1)
- PKM (pyruvate kinase M1/2)
- PPP1R3C (protein phosphatase 1 regulatory subunit 3C)
- PRDX6 (peroxiredoxin 6)
- RXRG (retinoid X receptor gamma)
- TPM2 (tropomyosin 2)
